Transcription factor: GLYR1 (glyoxylate reductase 1 homolog)
Species: Homo sapiens
Database: ChEA3 tissue library, innate immunity
Content: genes co-expressed with the factor in samples of this tissue

Co-expressed genes (300):
PDPK1, KHSRP, SON, TET3, RNASEH1P1, CEP162, HMGB1P20, STAG1, PUM1, PCDH19, WASHC2A, ZNF721, POLR2A, CYP2U1, NAALAD2, BPTF, ELOVL4, MYH2, PCF11, WASHC2C, LMTK2, CAMSAP3, TAF4, AC006486.9, NPY1R,
EIF3A, ZBTB11, SLC25A52, MRPS31P2, TRIM75, FNDC7, RPSAP44, RMND5A, INTS2, ZC3H18, MED1, AFF4, CUL3, EP300, IRS4, NUTM2F, HNRNPCP1, BEND3P3, HSP90AB2P, TNFRSF10D, HSPA4, WNT11, SPPL3, YTHDF3, KDM2A,
ANKRD31, LARP4, PTP4A2P1, IMPG1, NAA16, TRIM64, TUFT1, SCAF8, RP11-35N6.6, HSFY3P, ATP2A2, UBR5, TNRC6A, GOLGA6A, CFAP20, MRPS15P1, FGF2, TRIM64EP, SSXP10, ZNF322, CREBRF, UTP14C, ZKSCAN8P2, HSD11B2, SLMAP,
PPM1D, GHC-602D8.2, TPTE2, RP13-33H18.1, YTHDF1, IL31, MEX3C, PIWIL2, SOST, TEKT1, HOXC13, KCTD8, EIF4G1, RAB7A, CRKL, ILF3, SBNO1, COX11P1, RRN3, BHLHA15, PAPOLA, PHF8, KRTAP5-1, RP11-104H15.12, RPS15AP36,
SOCS5, EIF4G2, SYNRG, RPL23AP80, CNOT6, HAUS6, KANSL1, HAO2, ASH1L, EDA2R, CFAP53, TXLNG, SNAPC1, RP11-2C24.5, GAGE10, WDR26, TPRX2, NPIPB7, CTD-2666L21.1, TINCR, DNAJA1, OOSP1, OR6E1P, MYH1, RP11-69M1.4,
OIT3, UCP1, DLX2, CFAP210, SF3A1, GBF1, MAGEB17, JPH1, USP7, RP11-849F2.7, LGR5, ST13, HSPH1, KIDINS220, RNMT, KRT18P17, POU1F1, HSP90B1, FOXJ1, OSBP, LNP1, ARL5AP3, WDR82, DNAH10, KLHL15,
C1orf116, METAP2, SRD5A2, AC010731.4, ALKAL1, FUBP1, PYY, KRT8P11, RSRC2, MAGEA6, ZNF207, UPF2, OLFM5P, RANP4, UBE4B, GABRR2, KIAA0753, MAPK1, RAI2, TBCEL, DDX3X, KHDC4, EIF4A2, DDX42, LVRN,
FAM168B, HNRNPH3, PLA2G12B, SFPQ, SIRT1, UBAP2, RP11-358N4.6, LARP1, ANKRD26P1, GPATCH8, C2orf66, SPDYA, CTCF, PYGO2, HSP90AA1, GDF9, U2AF2, KLHL24, GOLGA6B, CPSF7, YY1, CDKL4, SLC6A15, POM121, MYSM1,
KDM3B, RP11-61N20.3, SYNCRIP, YTHDC1, ASXL2, CBL, PCDHAC1, IKZF4, SMC4, DDX39B, YBX1P2, GET4, LIN52, HSP90AB1, ATF7IP, SCRIB, UBN1, SLTM, ARID1A, JMY, NPM1, RNFT1P3, ZBTB2, GRIN2C, TOGARAM1,
OVOL3, ANKRD17, UBR3, NPIPB9, PPP4R3A, GATAD2B, FUBP3, ZNF367, SNRNP200, RSPH4A, IQCJ-SCHIP1, RP11-11A9.1, CTR9, IKZF5, TNRC6C, AP000648.6, SLC25A20P1, SAP130, TTC41P, CHD2, SLC25A31, AP1G1, ATXN1L, ANKRD11, LRPPRC,
ALS2, OTUD3, ATF4P4, MCM3AP, HRK, ALX1, TMPRSS9, RCBTB1, VXN, NPIPB6, CMYA5, ATXN2, RCOR3, ZC3H11A, VN1R13P, MBTD1, OR5AU1, SRSF1, ERAS, ZFP91, PARD6G, XPO1, CRAMP1, RP11-131O15.2, UBXN7,
ARL6IP1, UBR1, POLR2B, NUCLEOLIN, ATG14, BAAT, RP11-50D9.4, ARHGAP12, AC018804.6, UBFD1, UBAP2L, SF1, WAC, TRMT10A, CREBBP, HNRNPH1, TSC1, AC011530.4, PUM2, POM121C, CLDN2, PRRC2A, SRRT, CCDC144NL, YWHAG
